Organism: Mus musculus
Source: Gene Ontology annotations
Aspect: biological process
Evidence codes: IEA electronic annotation

Genes annotated directly: involved in, IEA (4):
Eif2s1, Gdf10, Lcn2, Ppp1r9b

GO term: response to kainic acid
Any process that results in a change in state or activity of a cell or an organism (in terms of movement, secretion, enzyme production, gene expression, etc.) as a result of a kainic acid stimulus.
Identifier: GO:1904373
Parent terms: is a response to amino acid; is a response to nitrogen compound; is a response to oxygen-containing compound
